GO term: cellular response to fluid shear stress
Species: Homo sapiens
Database: Gene Ontology annotations
Description: Any process that results in a change in state or activity of a cell (in terms of movement, secretion, enzyme production, gene expression, etc.) as a result of a fluid shear stress stimulus. Fluid shear stress is the force acting on an object in a system where the fluid is moving across a solid surface.
Identifier: GO:0071498
Parent terms: is a cellular response to stress; is a response to fluid shear stress
Child terms with annotated genes: cellular response to laminar fluid shear stress (31); vascular endothelial cell response to fluid shear stress (28); cellular response to oscillatory fluid shear stress (5)
Aspect: biological process
Evidence codes: IDA direct assay; IEA electronic annotation; IEP expression pattern; IMP mutant phenotype; ISS sequence or structural similarity

Genes annotated directly (10):
- HDAC3 (histone deacetylase 3): involved in, IDA PMID:25190803
- XBP1 (X-box binding protein 1): involved in, IDA PMID:25190803; IDA PMID:25280941
- MEF2C (myocyte enhancer factor 2C): involved in, ISS
- NFE2L2 (NFE2 like bZIP transcription factor 2): involved in, IDA PMID:25190803
- MMP2 (matrix metallopeptidase 2): involved in, IEA
- PKD2 (polycystin 2, transient receptor potential cation channel): involved in, IMP PMID:19265036; IEA
- MTSS1 (MTSS I-BAR domain containing 1): involved in, ISS
- HAS2 (hyaluronan synthase 2): involved in, IEP PMID:21551265
- PLEC (plectin): involved in, IEA
- KLF2 (KLF transcription factor 2): involved in, IMP PMID:22327366

Further genes annotated to more specific terms (34):
ABL1, ADCY1, ADCY2, ADCY3, ADCY4, ADCY5, ADCY6, ADCY7, ADCY8, ADCY9, AKT1, ASS1, CAPN2, GNAS, KLF4, MAP2K5, MAPK7, MIR126, MIR92A1, MTOR, PDPK1, PKN2, PPP2CA, PRKACA, PRKACB,
PRKACG, PRKAR1A, PRKAR1B, PRKAR2A, PRKAR2B, PTK2, PTPN1, SOCS5, SREBF2
